PMC5817105-thnov08p0972s2.xls-SIX3 MTA3-GeneName SIX3
Homo sapiens, Enrichr library Rummagene transcription factors

Study: PMC5817105
Set type: gene sets mined from supplementary tables of open-access papers
Resource: https://rummagene.com/

Genes (149):
- RBP1 (retinol binding protein 1)
- MTF1 (metal regulatory transcription factor 1)
- ZSCAN12 (zinc finger and SCAN domain containing 12)
- CDCA4 (cell division cycle associated 4)
- CPLX3 (complexin 3)
- GPR101 (G protein-coupled receptor 101)
- CT47A4 (cancer/testis antigen family 47 member A4)
- CT47B1 (cancer/testis antigen family 47 member B1)
- SPI1 (Spi-1 proto-oncogene)
- CT47A3 (cancer/testis antigen family 47 member A3)
- ALKAL2 (ALK and LTK ligand 2)
- ZFPM2 (zinc finger protein, FOG family member 2)
- CCDC196 (coiled-coil domain containing 196)
- PLPPR1 (phospholipid phosphatase related 1)
- LY6E (lymphocyte antigen 6 family member E)
- RPS6KB1 (ribosomal protein S6 kinase B1)
- MUS81 (MUS81 structure-specific endonuclease subunit)
- RAB30 (RAB30, member RAS oncogene family)
- HLTF (helicase like transcription factor)
- ZNF827 (zinc finger protein 827)
- FMN2 (formin 2)
- IGFBP7 (insulin like growth factor binding protein 7)
- WDR74 (WD repeat domain 74)
- CT47A2 (cancer/testis antigen family 47 member A2)
- CAVIN4 (caveolae associated protein 4)
- CT47A10 (cancer/testis antigen family 47 member A10)
- C8A (complement C8 alpha chain)
- POU4F3 (POU class 4 homeobox 3)
- VSX1 (visual system homeobox 1)
- CIDEB (cell death inducing DFFA like effector b)
- TBX4 (T-box transcription factor 4)
- TTC5 (tetratricopeptide repeat domain 5)
- SDR16C5 (short chain dehydrogenase/reductase family 16C member 5)
- GAD1 (glutamate decarboxylase 1)
- TM4SF1 (transmembrane 4 L six family member 1)
- SIK2 (salt inducible kinase 2)
- PIGC (phosphatidylinositol glycan anchor biosynthesis class C)
- CDYL2 (chromodomain Y like 2)
- NCOA3 (nuclear receptor coactivator 3)
- ZFAT (zinc finger and AT-hook domain containing)
- GJA5 (gap junction protein alpha 5)
- RFC2 (replication factor C subunit 2)
- ETV6 (ETS variant transcription factor 6)
- SAP30 (Sin3A associated protein 30)
- DPP6 (dipeptidyl peptidase like 6)
- CT47A5 (cancer/testis antigen family 47 member A5)
- ZNF597 (zinc finger protein 597)
- SP7 (Sp7 transcription factor)
- CT47A11 (cancer/testis antigen family 47 member A11)
- ADNP2 (ADNP homeobox 2)
- EPS15 (epidermal growth factor receptor pathway substrate 15)
- MLH3 (mutL homolog 3)
- LAMB1 (laminin subunit beta 1)
- GAB3 (GRB2 associated binding protein 3)
- PTGIS (prostaglandin I2 synthase)
- STAT1 (signal transducer and activator of transcription 1)
- ABCA3 (ATP binding cassette subfamily A member 3)
- IPPK (inositol-pentakisphosphate 2-kinase)
- PPP1R17 (protein phosphatase 1 regulatory subunit 17)
- VAV3 (vav guanine nucleotide exchange factor 3)
- CT47A7 (cancer/testis antigen family 47 member A7)
- CCL23 (C-C motif chemokine ligand 23)
- NSG1 (neuronal vesicle trafficking associated 1)
- CNTN4 (contactin 4)
- ARL13A (ARF like GTPase 13A)
- TMF1 (TATA element modulatory factor 1)
- CREB5 (cAMP responsive element binding protein 5)
- TBX2 (T-box transcription factor 2)
- CFL1 (cofilin 1)
- DENND4A (DENN domain containing 4A)
- SEPTIN11 (septin 11)
- MRPL19 (mitochondrial ribosomal protein L19)
- HDHD5 (haloacid dehalogenase like hydrolase domain containing 5)
- DOK5 (docking protein 5)
- CTCF (CCCTC-binding factor)
- JAG1 (jagged canonical Notch ligand 1)
- CT47A12 (cancer/testis antigen family 47 member A12)
- CT47A6 (cancer/testis antigen family 47 member A6)
- CYLD (CYLD lysine 63 deubiquitinase)
- WDR53 (WD repeat domain 53)
- ALKBH3 (alkB homolog 3, alpha-ketoglutarate dependent dioxygenase)
- ANKRD33 (ankyrin repeat domain 33)
- RPS12 (ribosomal protein S12)
- GLI1 (GLI family zinc finger 1)
- PTPN21 (protein tyrosine phosphatase non-receptor type 21)
- CADPS (calcium dependent secretion activator)
- OR2A42 (olfactory receptor family 2 subfamily A member 42)
- TBX1 (T-box transcription factor 1)
- BOK (BCL2 family apoptosis regulator BOK)
- CT47C1 (cancer/testis antigen family 47 member C1)
- IRF8 (interferon regulatory factor 8)
- SPG7 (SPG7 matrix AAA peptidase subunit, paraplegin)
- WNT1 (Wnt family member 1)
- ATXN2 (ataxin 2)
- ASB6 (ankyrin repeat and SOCS box containing 6)
- TMOD4 (tropomodulin 4)
- LRP12 (LDL receptor related protein 12)
- FANK1 (fibronectin type III and ankyrin repeat domains 1)
- PCDHB9 (protocadherin beta 9)
- OTUD6A (OTU deubiquitinase 6A)
- LY96 (lymphocyte antigen 96)
- RNF32 (ring finger protein 32)
- ANGPTL4 (angiopoietin like 4)
- HERC1 (HECT and RLD domain containing E3 ubiquitin protein ligase family member 1)
- BMP7 (bone morphogenetic protein 7)
- NR2E1 (nuclear receptor subfamily 2 group E member 1)
- WNT3 (Wnt family member 3)
- GNAS (GNAS complex locus)
- CT47A8 (cancer/testis antigen family 47 member A8)
- KIF15 (kinesin family member 15)
- ZEB2 (zinc finger E-box binding homeobox 2)
- WNT5A (Wnt family member 5A)
- TAF1A (TATA-box binding protein associated factor, RNA polymerase I subunit A)
- BDH1 (3-hydroxybutyrate dehydrogenase 1)
- HTR1A (5-hydroxytryptamine receptor 1A)
- CDKN1C (cyclin dependent kinase inhibitor 1C)
- GALNT16 (polypeptide N-acetylgalactosaminyltransferase 16)
- LIMS1 (LIM zinc finger domain containing 1)
- PAX4 (paired box 4)
- XPR1 (xenotropic and polytropic retrovirus receptor 1)
- GATA2 (GATA binding protein 2)
- OR2A1 (olfactory receptor family 2 subfamily A member 1)
- FOXC2 (forkhead box C2)
- ZBED3 (zinc finger BED-type containing 3)
- PYM1 (PYM1 exon junction complex associated factor)
- SYN1 (synapsin I)
- COL15A1 (collagen type XV alpha 1 chain)
- CT47A1 (cancer/testis antigen family 47 member A1)
- PTTG1IP (PTTG1 interacting protein)
- NRF1 (nuclear respiratory factor 1)
- STX11 (syntaxin 11)
- SDCCAG8 (SHH signaling and ciliogenesis regulator SDCCAG8)
- ANGPT1 (angiopoietin 1)
- CCL15 (C-C motif chemokine ligand 15)
- LTB4R (leukotriene B4 receptor)
- UGT1A1 (UDP glucuronosyltransferase family 1 member A1)
- CD96 (CD96 molecule)
- PRLHR (prolactin releasing hormone receptor)
- SLC9A8 (solute carrier family 9 member A8)
- NAA60 (N-alpha-acetyltransferase 60, NatF catalytic subunit)
- PCDHB10 (protocadherin beta 10)
- JADE3 (jade family PHD finger 3)
- SOX4 (SRY-box transcription factor 4)
- FOXS1 (forkhead box S1)
- TRHR (thyrotropin releasing hormone receptor)
- CT47A9 (cancer/testis antigen family 47 member A9)
- SLITRK1 (SLIT and NTRK like family member 1)
- ASGR1 (asialoglycoprotein receptor 1)
- OR1B1 (olfactory receptor family 1 subfamily B member 1)
